testicular cancer
Homo sapiens, Harmonizome dataset DISEASES Text-mining Gene-Disease Association Evidence Scores

A male reproductive system cancer that is located_in the testicles. (Human Disease Ontology, DOID_2998)

Set type: disease
Association: gene-disease associations from automated text-mining of biomedical literature
Measurement: association by text-mining

Genes (337):
AFP, INSL3, ATF7IP, GARIN1A, DMRT1, INHA, ALPG, ALPP, SPRY4, ALPL, PNMA2, KITLG, DND1, GGN, AR, NDUFV1-DT, ZNF253, SHBG, TP53, ENTPD6, RXFP2, BAK1, SMUG1, ESR2, RNF4,
CLSTN3, SCIN, TXNDC8, ENTPD4, CSH1, CMTM3, HSD17B4, EIF2S2, CSH2, KLK13, TXNDC2, LHCGR, NANOG, ACTR1B, CIMAP1A, TSPY1, PRMT7, ARL6IP4, UQCC1, SERINC1, SNX16, KLK5, GNRH1, INHBE, ESR1,
TSPY10, TSPY3, MAGEA4, NSUN5, CUZD1, KLK3, SERINC2, CHD2, HSFY2, HSFY1, BCL6, HJURP, TEX101, HSD3B1, GFRA1, DNMT3L, AMH, STARD7, STK17A, FGF4, INHBC, PODXL, CD34, HSD17B1, CSF2,
TDRD1, PNMA1, CDKN2D, RLN1, PIWIL4, B2M, PIWIL1, ZNF143, IRX2-DT, CORIN, TOMM34, SLC7A6, EBF3, POLL, NOP2, WDR77, PRDM14, YARS2, CYP17A1, FOXL2, WT1, HOXB5, GSTP1, PRSS21, MT1M,
CYP3A7, TSGA10, STK17B, NDUFV1, PSG9, EBF2, LTK, CDK10, GDNF, H1-3, MT1H, ACP4, INHBB, DNM3, HSF4, RBMY1A1, NCAM1, SNHG12, CDY1, DRD1, ENO2, HPGDS, FGF9, SOX9, ATP5F1A,
TGFB1, FST, MDM2, STRA8, HOXB6, GATA4, NAAA, CLTB, CLPTM1L, PDE11A, CYP11A1, NDUFA9, CREB3L4, IGFALS, FOXA3, DKK3, KLK1, SMAD9, POU5F1, PIAS2, HOXA10, CALB2, DPYSL5, ACP3, PDGFB,
PIWIL2, FBXO44, NODAL, YBX3, DNMT3A, ZNF135, CCND2, RNF43, PGR, SMARCE1, MVP, CDY1B, SCGB3A1, MT1X, SPATA21, UVRAG, LRRC4C, ABCB1, SEMA5A, LDHB, TRIM27, HSP90AA1, TERT, KRT18, KLK14,
DAP, FASLG, SLC35E2B, ENTPD5, AHRR, STK11, SLC2A6, KCNK6, AGAP2, NARS1, DNMT3B, CLDN6, SRD5A2, RASSF1, CYP1A2, DNTT, PRM1, CDKN1B, LCK, AMHR2, GDF6, FZD6, NRG3, GJA1, GSTA3,
GSTA2, PTPRC, GSTA4, BLMH, IGFBP3, EPHB6, SPA17, SPRY1, GSTA1, FZD2, ABCC3, MELK, ZFPM2, CYP19A1, HOXA13, DAZL, CYP1A1, INHBA, HSD17B3, MIB1, HTR3A, FRMD6, TET1, CCNA2, SLC25A18,
CDC37, IFNGR2, IFNA21, AMD1, ALB, SOX15, PIAS1, ATAD2, SLCO2B1, SLURP1, PRSS8, PRKCD, CTSA, INS, PTHLH, SELPLG, ACVR1B, RTL9, RBP2, CSPG5, IFNA17, CD27, GML, CDKN2C, FSHR,
RAB3D, LEMD3, SHMT2, VGF, HLA-G, NDUFA5, PTEN, F2, SMC3, GSTM1, CYP2R1, HSP90B1, ERCC2, ERCC1, TIA1, CTAG2, ADD2, CD200R1, FZD7, BAX, PCNA, RHOA, POLG, SEMA4D, KRT7,
GZMB, SP3, TNFRSF8, UPK3A, SFN, HPX, RUNX3, GPC3, SP1, APC, GSTM2, PIDD1, AHSG, SLC2A2, TF, PREB, JPT1, TJP1, CD9, POLK, CCR3, BCL2, MAGEA1, FOXP1, KRT20,
STAT1, BCL10, RARB, TGFBR3, MALT1, CDKN2B, LST1, BBOX1, ABCC1, OR10A4, MYB, EBF1, FOS, GATA6, GP2, SLC2A1, GPER1, AHR, NR5A1, GFAP, CASP7, RLN2, PER3, ABCG2, MYCN,
HP, HPR, CD79A, PLAU, OR4F29, RXFP1, TTR, APOA1, BMP7, B3GAT1, PTPN1, CD44
